Organism: Homo sapiens
Source: Enrichr library Jensen TISSUES
Set type: genes or proteins expressed in a tissue or cell type
Resource: http://tissues.jensenlab.org/

Genes (18):
RMRP, FABP9, TMEM132D, CALM1, MIXL1, CALM3, STARD3, TIMELESS, PPP1R3C, NPS, BIRC8, EEF2, PAM, CALM2, SCGB1D4, RPS6, RPS6KB1, PPP1R3B

Set: Molting_gland
